Mouse Motor Cortex-cluster-Layer 5-6 Glutamatergic Neuron, Near-Projecting 3
Mus musculus, Enrichr library Azimuth 2023

Set type: marker genes of a cell type
Resource: https://azimuth.hubmapconsortium.org/

Genes (9):
- Vwc2l (von Willebrand factor C domain-containing protein 2-like)
- Chrm2 (cholinergic receptor, muscarinic 2, cardiac)
- Kcnab1 (potassium voltage-gated channel, shaker-related subfamily, beta member 1)
- Grik1 (glutamate receptor, ionotropic, kainate 1)
- GM26883
- Nxph1 (neurexophilin 1)
- Inpp4b (inositol polyphosphate-4-phosphatase, type II)
- Cntnap5b (contactin associated protein-like 5B)
- Tshz2 (teashirt zinc finger family member 2)
